mitochondrial DNA depletion syndrome 2
Xenopus laevis, Alliance of Genome Resources disease annotations

A mitochondrial DNA depletion syndrome that is characterized by childhood onset of muscle weakness associated with depletion of mtDNA in skeletal muscle, and has material basis in autosomal recessive inheritance of homozygous or compound heterozygous mutation in the mitochondrial thymidine kinase gene on chromosome 16q21.

Identifier: DOID:0080120
Synonyms: mitochondrial DNA depletion myopathy, TK2-related; mitochondrial DNA depletion syndrome 2 (myopathic type); MTDPS2; TK2-related mitochondrial DNA depletion syndrome, myopathic form
Parent terms: is a autosomal recessive disease; is a Mitochondrial DNA Depletion Syndrome, Myopathic Form
Evidence codes: IEA electronic annotation

Associated genes (2):
- tk2.L (thymidine kinase 2, mitochondrial L homeolog): implicated via orthology, IEA based on TK2 (Hsa)
- tk2.S (thymidine kinase 2, mitochondrial S homeolog): implicated via orthology, IEA based on TK2 (Hsa)
